Organism: Homo sapiens
Source: Enrichr library Azimuth 2023
Set type: marker genes of a cell type
Resource: https://azimuth.hubmapconsortium.org/

Genes (9):
CHAT, MEGF10, PDE11A, TAFA2, KCNAB1, PTPRR, RELN, POU6F2, RP11-689K5.3

Gene list: Fetal Development-L1-PDE11A FAM19A2 Positive Cells
